Organism: Mus musculus
Source: Enrichr library Allen Brain Atlas 10x scRNA 2021
Set type: marker genes of a cell type
Resource: https://portal.brain-map.org/

Up-regulated or higher (16):
- A330102I10Rik (RIKEN cDNA A330102I10 gene)
- Ar (androgen receptor)
- Arhgef25 (Rho guanine nucleotide exchange factor 25)
- Brd9 (bromodomain containing 9)
- Cpne6 (copine VI)
- Cyfip1 (cytoplasmic FMR1 interacting protein 1)
- Dcakd (dephospho-CoA kinase domain containing)
- Gm10754 (predicted gene 10754)
- Itga8 (integrin alpha 8)
- Ksr1 (kinase suppressor of ras 1)
- Nckap5 (NCK-associated protein 5)
- Runx2 (runt related transcription factor 2)
- Sh3bp5 (SH3-domain binding protein 5 (BTK-associated))
- Sipa1l3 (signal-induced proliferation-associated 1 like 3)
- Zfp462 (zinc finger protein 462)
- Zmym1 (zinc finger, MYM domain containing 1)

Down-regulated or lower (25):
- Peg3 (paternally expressed 3)
- Hecw1 (HECT, C2 and WW domain containing E3 ubiquitin protein ligase 1)
- Kcnd3 (potassium voltage-gated channel, Shal-related family, member 3)
- Rgs17 (regulator of G-protein signaling 17)
- Efr3b (EFR3 homolog B)
- Hecw2 (HECT, C2 and WW domain containing E3 ubiquitin protein ligase 2)
- Robo1 (roundabout guidance receptor 1)
- Dnm3 (dynamin 3)
- Farp1 (FERM, ARH/RhoGEF and pleckstrin domain protein 1)
- Stx1b (syntaxin 1B)
- Edil3 (EGF-like repeats and discoidin I-like domains 3)
- Syngr1 (synaptogyrin 1)
- Slc38a1 (solute carrier family 38, member 1)
- Atrnl1 (attractin like 1)
- Ncald (neurocalcin delta)
- Mef2c (myocyte enhancer factor 2C)
- Dzank1 (double zinc ribbon and ankyrin repeat domains 1)
- Cacnb4 (calcium channel, voltage-dependent, beta 4 subunit)
- Aplp2 (amyloid beta precursor-like protein 2)
- Hdgfl3 (HDGF like 3)
- Gria4 (glutamate receptor, ionotropic, AMPA4 (alpha 4))
- Atp8a2 (ATPase, aminophospholipid transporter-like, class I, type 8A, member 2)
- Stau2 (staufen double-stranded RNA binding protein 2)
- Nol4 (nucleolar protein 4)
- Clstn3 (calsyntenin 3)

Gene list: Mouse 280 CA1
